# Periplasmic flagellum

Organism: Homo sapiens
Source: Enrichr library Jensen COMPARTMENTS
Set type: proteins located in a subcellular compartment
Resource: http://compartments.jensenlab.org/

Genes (11):
- HSPD1 (heat shock protein family D (Hsp60) member 1)
- UBR5 (ubiquitin protein ligase E3 component n-recognin 5)
- DNM2 (dynamin 2)
- CAT (catalase)
- CTRL (chymotrypsin like)
- CD40LG (CD40 ligand)
- CCL7 (C-C motif chemokine ligand 7)
- HAMP (hepcidin antimicrobial peptide)
- NT5M (5',3'-nucleotidase, mitochondrial)
- SUMF2 (sulfatase modifying factor 2)
- MECOM (MDS1 and EVI1 complex locus)
